Gene set: SMAD7
Species: Homo sapiens
Database: Harmonizome dataset Pathway Commons Protein-Protein Interactions
Description: SMAD family member 7. The protein encoded by this gene is a nuclear protein that binds the E3 ubiquitin ligase SMURF2. Upon binding, this complex translocates to the cytoplasm, where it interacts with TGF-beta receptor type-1 (TGFBR1), leading to the degradation of both the encoded protein and TGFBR1. Expression of this gene is induced by TGFBR1. Variations in this gene are a cause of susceptibility to colorectal cancer type 3 (CRCS3). Several transcript variants encoding different isoforms have been found for this gene. [provided by RefSeq, Jun 2010] (NCBI Entrez Gene Database, 4092)
Link: http://www.ncbi.nlm.nih.gov/gene/4092
Set type: interacting protein
Association: protein-protein associations from low-throughput or high-throughput protein-protein interaction data
Measurement: association by data aggregation

Genes (105):
ACVR1, ACVR1B, ACVR2B, ACVRL1, AKT1, ARK2C, ASH1L, ATM, AXIN1, AXIN2, BAMBI, BIRC2, BIRC3, BMPR1A, BMPR1B, BMPR2, CCN4, CDH1, COPS5, CTNNB1, CXXC5, DVL1, ENG, EP300, ERBIN,
FKBP1A, HAT1, HDAC1, HDAC2, HDAC3, HDAC5, HDAC6, HEYL, ITCH, KAT2B, KDM2A, LEF1, MAP2K3, MAP2K6, MAP3K7, MAPK14, MBD1, MRTFB, MYC, MYOD1, NEDD4, NEDD4L, PARD3, PARD3B, PDPK1,
PIAS1, PIAS4, PML, PPP1CA, PPP1R15A, RNF111, RPS27A, SASH3, SIRT1, SKP2, SMAD1, SMAD2, SMAD3, SMAD4, SMAD6, SMAD9, SMURF1, SMURF2, SOX13, SOX5, SOX7, SRF, STAMBP, STAMBPL1, STRAP,
TAB1, TAB2, TAB3, TCF4, TGFB1, TGFB1I1, TGFBR1, TGFBR2, TOLLIP, TP53, TSC22D1, TTF1, TTF2, UBB, UBC, UBE2L3, UBE2O, UCHL5, USP11, USP15, WWP1, WWP2, XIAP, XRCC6, YAP1,
ZBTB11, ZBTB44, ZEB1, ZFYVE9, ZNF107
